MP_ABNORMAL_SYNAPSE_MORPHOLOGY
Mus musculus, MSigDB 2026.2.Mm, Mammalian Phenotype Ontology

any structural anomaly of the membrane junction site of a nerve cell to a target cell, such as another nerve cell, an effector cell, or a sensory receptor cell; transmission of nerve impulses may be mediated by chemical or by electrical means

Exact source: MP:0009538

Members (332):
1600014C10Rik Adap1 Adgrb1 Adnp Afg3l2 Agrn Als2 Ank2 Ank3 Ap1s2 Ap3m2 Apoe App Arf4 Arhgap44 Arhgef6 Arhgef9 Arid1b Atp2b1 Atp6v0a1 Atp9a Bace1 Basp1 Bbs1 Bbs4
Bbs5 Bdnf Borcs5 Bsn C1qa C1ql3 C3 Cacna1a Cacna1f Cacna2d2 Cacnb4 Cacng2 Calhm2 Caln1 Camk2a Caprin1 Capza2 Cbln1 Ccdc88a Cdh2 Chat Chchd10 Chmp2b Chp1 Chrdl1
Chrna1 Chrnb1 Chrne Chrng Clcn3 Clip3 Clp1 Clptm1 Clrn1 Clstn1 Clstn2 Clta Cltb Cntnap4 Col13a1 Colq Cpeb3 Cpeb4 Cpne6 Cpt1c Crbn Csmd3 Cttnbp2 Cul3 Cyfip2
Dact1 Dag1 Dbn1 Dctn1 Dgkb Dhtkd1 Dipk1c Dlg3 Dlg4 Dlgap2 Dmd Dnajc30 Dnajc5 Dnajc6 Dnm1 Dnm1l Dnm2 Dok7 Dst Dtna Dync1h1 Ecel1 Ednrb Eef1a2 Egr2
Ehmt1 Eif4h Elfn1 Elovl4 Elp2 En1 Eps15l1 Erc2 Fbxo45 Fgf13 Fgf22 Fgf7 Fgfbp1 Fgfr2 Filip1 Fmr1 Foxo6 Frmd5 Ftsj1 Fus Gabbr2 Gabra1 Gabrg2 Gars1 Gas7
Gdap1 Gdi1 Git1 Gphn Gpr158 Gpr88 Gprasp2 Gpt2 Grid2 Grin2b Grin2d Grm6 Grn Gt(ROSA)26Sor Hgsnat Hivep2 Hspg2 Ighmbp2 Igsf21 Igsf9 Inka2 Insyn1 Ip6k3 Jade2 Kalrn
Kansl1 Kctd13 Kdm5c Kif1a Kif1b Kif21b Kif3b Kif4 Klhl17 Klk8 Kndc1 Ky Lamb2 Ldlr Lgals1 Lhfpl4 Lnx1 Lrfn2 Lrfn3 Lrfn4 Lrp4 Lrrk2 Lrrtm1 Lrrtm3 Lrsam1
Lzts1 Madd Map6 Mapt Marveld1 Matr3 Mdga2 Mecp2 Mical1 Mir501 Mirc35hg Mmp3 Mmp9 Mnx1 Musk Mvp Mycbp2 Myt1l Nbea Ncoa7 Nedd4 Nedd9 Nemf Nes Nexmif
Nlgn2 Nptn Nrg1 Nrn1 Nrp2 Nrxn3 Nsf Nsmf Ntrk2 Otud7a Pacsin1 Pak2 Pcdh17 Pcdh9 Pcdha9 Pclo Pex10 Pfn2 Phf21b Pknox2 Pla2g6 Plaa Pogz Ppara Ppfia3
Prickle1 Prkcq Prph2 Prrt2 Prss12 Psd2 Ptprt Rab10 Rab18 Rab39b Rapsn Rbfox3 Rem2 Rer1 Ret Rnd3 Rnf112 Rnf13 Rock2 Ror1 Rps23rg1 Rps6ka3 Rps6ka5 Scn1a Scn8a
Sctr Scyl1 Setd1a Setx Shank2 Shank3 Skor2 Slc12a5 Slc16a3 Slc17a6 Slc17a7 Slc18a2 Slc18a3 Slc1a4 Slc25a46 Slc30a3 Slc39a8 Slc5a7 Slc6a5 Slc6a8 Slc9a1 Slc9a5 Slitrk2 Slitrk3 Smc3
Smn1 Snap91 Snph Snta1 Srcin1 Srgap2 Srgap3 Stac3 Stmn2 Ston2 Stx1a Stx1b Supt16 Susd4 Syde1 Syn2 Syne1 Syne2 Syngap1 Synj1 Tafa2 Tafa5 Tanc1 Taok1 Tardbp
Th Thoc2 Tmem106b Tmem108 Tmem184b Tmem59 Tnr Trap1 Trmt10a Tsc2 Tspan7 Ube3b Uchl1 Ufsp1 Unc13a Unc13b Upf3b Usp14 Utp14b Utrn Vapb Vcp Vps54 Vrk2 Vrk3
Washc4 Yap1 Ythdf1 Zdhhc17 Zdhhc3 Zdhhc8 Zfp804a
